# NHS family (NHS)

Organism: Homo sapiens
Source: HGNC gene groups

Members (4):
- NHSL3 (NHS like 3)
- NHSL2 (NHS like 2)
- NHSL1 (NHS like 1)
- NHS (NHS actin remodeling regulator)

Identifier: HGNC group 2269
